Gene list: MUSK
Species: Homo sapiens
Database: Harmonizome dataset Pathway Commons Protein-Protein Interactions
Description: muscle, skeletal, receptor tyrosine kinase. This gene encodes a muscle-specific tyrosine kinase receptor. The encoded protein may play a role in clustering of the acetylcholine receptor in the postsynaptic neuromuscular junction. Mutations in this gene have been associated with congenital myasthenic syndrome. Alternatively spliced transcript variants have been described.[provided by RefSeq, Oct 2009] (NCBI Entrez Gene Database, 4593)
Link: http://www.ncbi.nlm.nih.gov/gene/4593
Set type: interacting protein
Association: protein-protein associations from low-throughput or high-throughput protein-protein interaction data
Measurement: association by data aggregation

Genes (11):
DOK7, HSP90AA1, CDC37, COLQ, PDZRN3, NEDD8, SYNE1, HSP90AB1, UBC, RAPSN, FKBP5
